Signaling By FGFR4 In Disease R-HSA-5655291
Homo sapiens, Enrichr library Reactome 2022

Set type: genes taking part in a curated pathway
Resource: https://reactome.org/download-data

Genes (10):
- PLCG1 (phospholipase C gamma 1)
- FRS2 (fibroblast growth factor receptor substrate 2)
- GRB2 (growth factor receptor bound protein 2)
- PIK3CA (phosphatidylinositol-4,5-bisphosphate 3-kinase catalytic subunit alpha)
- SOS1 (SOS Ras/Rac guanine nucleotide exchange factor 1)
- PIK3R1 (phosphoinositide-3-kinase regulatory subunit 1)
- FGFR4 (fibroblast growth factor receptor 4)
- PIGU (phosphatidylinositol glycan anchor biosynthesis class U)
- HRAS (HRas proto-oncogene, GTPase)
- NRAS (NRAS proto-oncogene, GTPase)
